Organism: Homo sapiens
Source: DGIdb

Targets (5):
- ATXN2 (ataxin 2): DTC
- CYP1A2 (cytochrome P450 family 1 subfamily A member 2): DTC
- CYP2D6 (cytochrome P450 family 2 subfamily D member 6 (gene/pseudogene)): DTC
- CYP3A4 (cytochrome P450 family 3 subfamily A member 4): DTC
- NFE2L2 (NFE2 like bZIP transcription factor 2): DTC

Compound: (S)-ROSCOVITINE
